microRNA set: L-glutamate transmembrane transport (GO:0015813)
Species: Rattus norvegicus
Database: miEAA, GO Annotations indirect mature

microRNAs (2):
- rno-miR-327
- rno-miR-7a-5p
